Organism: Mus musculus
Source: Alliance of Genome Resources disease annotations
Evidence codes: IEA electronic annotation

Associated genes (36):
- Azgp1 (alpha-2-glycoprotein 1, zinc): marker via orthology, IEA based on AZGP1 (Hsa)
- Xpo1 (exportin 1): marker via orthology, IEA based on XPO1 (Hsa)
- Cdkn1a (cyclin dependent kinase inhibitor 1A): marker via orthology, IEA based on CDKN1A (Hsa)
- Tnfaip3 (tumor necrosis factor, alpha-induced protein 3): marker via orthology, IEA based on TNFAIP3 (Hsa)
- Bcor (BCL6 interacting corepressor): implicated via orthology, IEA based on BCOR (Hsa)
- Mmp1b (matrix metallopeptidase 1b (interstitial collagenase)): marker via orthology, IEA based on MMP1 (Hsa)
- Cblb (Cbl proto-oncogene b): marker via orthology, IEA based on CBLB (Hsa) | implicated via orthology, IEA based on CBLB (Hsa)
- Slc3a2 (solute carrier family 3 (activators of dibasic and neutral amino acid transport), member 2): marker via orthology, IEA based on SLC3A2 (Hsa)
- Spint1 (serine protease inhibitor, Kunitz type 1): marker via orthology, IEA based on SPINT1 (Hsa)
- Ccnd2 (cyclin D2): marker via orthology, IEA based on CCND2 (Hsa) | implicated via orthology, IEA based on CCND2 (Hsa)
- Erbb4 (erb-b2 receptor tyrosine kinase 4): marker via orthology, IEA based on ERBB4 (Hsa)
- Bcl2l10 (Bcl2-like 10): implicated via orthology, IEA based on BCL2L10 (Hsa)
- Birc5 (baculoviral IAP repeat-containing 5): marker via orthology, IEA based on Birc5 (Rno)
- Erbb2 (erb-b2 receptor tyrosine kinase 2): marker via orthology, IEA based on ERBB2 (Hsa)
- Kdm5a (lysine demethylase 5A): marker via orthology, IEA based on KDM5A (Hsa)
- Kdm4c (lysine (K)-specific demethylase 4C): marker via orthology, IEA based on KDM4C (Hsa)
- Mutyh (mutY DNA glycosylase): implicated via orthology, IEA based on MUTYH (Hsa)
- Kras (Kras proto-oncogene, GTPase): implicated via orthology, IEA based on KRAS (Hsa)
- Erbb3 (erb-b2 receptor tyrosine kinase 3): marker via orthology, IEA based on ERBB3 (Hsa)
- Cbx7 (chromobox 7): marker via orthology, IEA based on CBX7 (Hsa)
- Sparc (secreted acidic cysteine rich glycoprotein): marker via orthology, IEA based on Sparc (Rno)
- Mre11a (MRE11A homolog A, double strand break repair nuclease): implicated via orthology, IEA based on MRE11 (Hsa)
- Grb7 (growth factor receptor bound protein 7): marker via orthology, IEA based on GRB7 (Hsa)
- Mmp2 (matrix metallopeptidase 2): marker via orthology, IEA based on Mmp2 (Rno)
- Rnf43 (ring finger protein 43): implicated via orthology, IEA based on RNF43 (Hsa) | marker via orthology, IEA based on RNF43 (Hsa)
- Kdm4a (lysine (K)-specific demethylase 4A): marker via orthology, IEA based on KDM4A (Hsa)
- Kmt2c (lysine (K)-specific methyltransferase 2C): marker via orthology, IEA based on KMT2C (Hsa)
- Mmp9 (matrix metallopeptidase 9): marker via orthology, IEA based on Mmp9 (Rno)
- Brca1 (breast cancer 1, early onset): marker via orthology, IEA based on BRCA1 (Hsa)
- Letmd1 (LETM1 domain containing 1): marker via orthology, IEA based on LETMD1 (Hsa)
- Fgfr2 (fibroblast growth factor receptor 2): implicated via orthology, IEA based on FGFR2 (Hsa)
- Atp6v1c1 (ATPase, H+ transporting, lysosomal V1 subunit C1): marker via orthology, IEA based on ATP6V1C1 (Hsa)
- Xrcc1 (X-ray repair complementing 1): implicated via orthology, IEA based on XRCC1 (Hsa)
- Mmp1a (matrix metallopeptidase 1a (interstitial collagenase)): marker via orthology, IEA based on MMP1 (Hsa)
- Parp1 (poly (ADP-ribose) polymerase family, member 1): implicated via orthology, IEA based on PARP1 (Hsa)
- Mdc1 (mediator of DNA damage checkpoint 1): marker via orthology, IEA based on MDC1 (Hsa)

Further genes annotated to more specific terms (51):
- Itgb2 (integrin beta 2)
- Alx4 (aristaless-like homeobox 4)
- Itgb7 (integrin beta 7)
- Alb (albumin)
- Itgb5 (integrin beta 5)
- Ptpra (protein tyrosine phosphatase receptor type A)
- Mir31 (microRNA 31)
- Itgb2l (integrin beta 2-like)
- Cat (catalase)
- Arid1a (AT-rich interaction domain 1A)
- Kmt2d (lysine (K)-specific methyltransferase 2D)
- Cd44 (CD44 antigen)
- Amigo2 (adhesion molecule with Ig like domain 2)
- Itgb3 (integrin beta 3)
- Ubr5 (ubiquitin protein ligase E3 component n-recognin 5)
- Mir20a (microRNA 20a)
- Apoc1 (apolipoprotein C-I)
- Rtel1 (regulator of telomere elongation helicase 1)
- Map2k4 (mitogen-activated protein kinase kinase 4)
- Mapk14 (mitogen-activated protein kinase 14)
- Trp53 (transformation related protein 53)
- Ptpn13 (protein tyrosine phosphatase, non-receptor type 13)
- Rnaset2b (ribonuclease T2B)
- Stat5b (signal transducer and activator of transcription 5B)
- Dnmt3b (DNA methyltransferase 3B)
- Apoc3 (apolipoprotein C-III)
- Stat6 (signal transducer and activator of transcription 6)
- H2-Aa (histocompatibility 2, class II antigen A, alpha)
- Il6 (interleukin 6)
- Stat5a (signal transducer and activator of transcription 5A)
- Pole (polymerase (DNA directed), epsilon)
- Rnaset2a (ribonuclease T2A)
- Gpx1 (glutathione peroxidase 1)
- Hnrnpa0 (heterogeneous nuclear ribonucleoprotein A0)
- Rac1 (Rac family small GTPase 1)
- Cdh1 (cadherin 1)
- Itgb1 (integrin beta 1 (fibronectin receptor beta))
- Gli1 (GLI-Kruppel family member GLI1)
- Apc (APC, WNT signaling pathway regulator)
- Plce1 (phospholipase C, epsilon 1)
- Slc7a5 (solute carrier family 7 (cationic amino acid transporter, y+ system), member 5)
- Itgb6 (integrin beta 6)
- Pmepa1 (prostate transmembrane protein, androgen induced 1)
- Smo (smoothened, frizzled class receptor)
- Cdk12 (cyclin dependent kinase 12)
- Gpx4 (glutathione peroxidase 4)
- Abca13 (ATP-binding cassette, sub-family A member 13)
- Irf1 (interferon regulatory factor 1)
- Ptprz1 (protein tyrosine phosphatase receptor type Z, polypeptide 1)
- Il1b (interleukin 1 beta)
- Stat1 (signal transducer and activator of transcription 1)

Disease: stomach carcinoma
A stomach cancer that is located in the stomach.
Identifier: DOID:5517
Synonyms: cancer of the stomach; carcinoma of stomach; gastric carcinoma
Parent terms: is a stomach cancer; is a carcinoma
Child terms with annotated genes: gastric adenocarcinoma (53); gastric cardia carcinoma (2); gastric body carcinoma (1)
